# GABA receptor activity (GO:0016917)

Organism: Caenorhabditis elegans
Source: WormEnrichr library GO Molecular Function AutoRIF
Set type: genes linked to the term through PubMed papers that mention both

Genes (38):
- abts-1 (Anion exchange protein)
- acr-16 (Acetylcholine receptor subunit alpha-type acr-16)
- acr-2 (Acetylcholine receptor subunit beta-type acr-2)
- alfa-1 (ALS/FTD Associated gene homolog)
- cup-4 (Acetylcholine receptor-like protein cup-4)
- daf-16 (Forkhead box protein O)
- deg-3 (Acetylcholine receptor subunit alpha-type deg-3)
- des-2 (Acetylcholine receptor DES-2-like protein;Acetylcholine receptor subunit alpha-type des-2)
- dnj-17 (DnaJ homolog subfamily C member 21)
- egl-19 (Voltage-dependent L-type calcium channel subunit alpha)
- exp-1 (Gamma-aminobutyric acid receptor exp-1)
- F44E2.3 (uncharacterized protein)
- F46C5.9 (WD_REPEATS_REGION domain-containing protein)
- gar-2 (G-protein coupled receptors family 1 profile domain-containing protein;Muscarinic acetylcholine receptor gar-2)
- gbb-1 (G-protein coupled receptors family 3 profile domain-containing protein;Gamma-aminobutyric acid type B receptor subunit 1)
- gbb-2 (Gamma-aminobutyric acid type B receptor subunit 2)
- hsp-16.2 (Heat shock protein hsp-16.2;SHSP domain-containing protein)
- hsp-70 (Heat shock protein 70)
- kcc-2 (K+/Cl-Cotransporter)
- kin-1 (cAMP-dependent protein kinase catalytic subunit)
- lat-1 (Latrophilin-like protein 1)
- lgc-35 (Gamma-aminobutyric acid receptor subunit beta)
- lgc-53 (Neur_chan_memb domain-containing protein)
- lim-6 (LIM/homeobox protein lim-6)
- lin-12 (lin-12/Notch intracellular domain)
- madd-4 (Protein madd-4)
- osm-11 (Notch ligand osm-11)
- rab-3 (Ras-related protein Rab-3)
- ric-3 (Resistance to inhibitors of cholinesterase protein 3)
- snf-11 (Transporter)
- unc-104 (Kinesin-like protein unc-104)
- unc-2 (Voltage-dependent calcium channel type A subunit alpha-1)
- unc-25 (Glutamate decarboxylase;Glutamate decarboxylase 1)
- unc-30 (Homeobox domain-containing protein;Homeobox protein unc-30)
- unc-46 (Lysosome-associated membrane glycoprotein 5)
- unc-47 (Vesicular GABA transporter)
- unc-49 (Gamma-aminobutyric acid receptor subunit beta;Neur_chan_memb domain-containing protein;Neurotransmitter-gated ion-channel ligand-binding domain-containing protein;Neurotransmitter-gated ion-channel transmembrane domain-containing protein;uncharacterized protein)
- unc-5 (Netrin receptor unc-5)
